Organism: Danio rerio
Source: ZFIN single-gene phenotypes, by affected structure or process
Aspect: biological process

Genes whose perturbation gives this phenotype (3):
- thap11 (THAP domain containing 11): (disrupted) WT + MO1-thap11 ZDB-PUB-170428-1
- hcfc1b (host cell factor C1b): (disrupted) WT + MO1-hcfc1b ZDB-PUB-170428-1
- pgk1 (phosphoglycerate kinase 1): (process quality) pgk1<x40/x40> ZDB-PUB-200428-2

Further genes annotated to more specific terms (1):
- prkci (protein kinase C, iota)

Phenotype: neuroblast differentiation
The process in which a relatively unspecialized cell acquires specialized features of a neuroblast. There are at least four stages through which the pluripotent cells of epiblast or blastula become neuroblasts.
Identifier: GO:0014016
Parent terms: is a cell differentiation; part of generation of neurons
Child terms with annotated genes: neuroblast development (1)
